Organism: Aspergillus nidulans FGSC A4
Source: Gene Ontology annotations
Aspect: biological process
Evidence codes: IBA biological aspect of ancestor; IEA electronic annotation

Genes annotated directly (7):
- ANIA_00745: involved in, IBA
- ANIA_01957 (TrmH family RNA methyltransferase): involved in, IEA
- ANIA_03038: involved in, IBA
- ANIA_03313 (dimethyladenosine transferase): involved in, IBA; IEA
- ANIA_05871: involved in, IEA
- ANIA_10940 (uncharacterized protein): involved in, IBA; IEA
- spb1: involved in, IBA; IEA

Further genes annotated to more specific terms (9):
ANIA_00625, ANIA_01319, ANIA_02759, ANIA_05789, ANIA_08073, ANIA_08849, ANIA_10721, nop58, sik1

GO term: rRNA methylation
The posttranscriptional addition of methyl groups to specific residues in an rRNA molecule.
Identifier: GO:0031167
Parent terms: is a rRNA modification; is a RNA methylation
Child terms with annotated genes: rRNA 2'-O-methylation (5); rRNA base methylation (6)
